autosomal dominant dyskeratosis congenita 3
Rattus norvegicus, Alliance of Genome Resources disease annotations

A dyskeratosis congenita that has material basis in an autosomal dominant mutation of the TINF2 gene on chromosome 14q12.

Identifier: DOID:0070018
Synonyms: DKCA3
Parent terms: is a Autosomal Dominant Dyskeratosis Congenita
Evidence codes: IEA electronic annotation

Associated genes (1):
- Tinf2 (TERF1 interacting nuclear factor 2): implicated via orthology, IEA based on TINF2 (Hsa)
